# t64-ovaries_consensus

Organism: Rattus norvegicus (genes given as human orthologs)
Source: Harmonizome dataset MoTrPAC Rat Endurance Exercise Training
Set type: tissue sample
Association: gene-tissue sample association by differential expression of gene across tissue samples
Measurement: gene expression by RNA-seq

High expression (799):
SNX10, DSC2, HPD, PPP1R16B, TMCO4, TCIRG1, PNP, PDZRN4, DNAJC6, PSD3, TMEM178B, DUSP16, SYT9, TADA2B, INSR, CROT, ARL3, HHIPL1, APLP2, PODNL1, MAF, RHOF, SLC22A5, SLC26A2, SLC25A34,
RDH16, PCDH17, S100B, GPRIN3, PLXNA1, PLA2G7, AKTIP, SNAP91, NCEH1, CBX3, PRKAB1, SLC5A4, ONECUT2, CHRNA7, FGF12, VPS13C, PDK4, P2RX5, PHKA1, STK10, MSANTD3, FADS1, ABLIM2, FCHSD1, PTPRVP,
CARD9, CFH, SPTLC1, CAMTA1, TXNDC2, SLC35F6, SLC45A4, FARP2, COL17A1, TOM1L1, ADARB1, GCH1, MYO18A, PLEKHM3, GRIN2B, SLC6A8, UCP3, DPY30, PTPRM, SORD, TOB1, FBXO44, SUCLA2, ALDH1L1, DNAH17,
NUPR1, GPNMB, SEMA4D, PTAFR, LRRC4, ACO1, ITPR1, ORMDL3, CXCL14, MMP2, KCTD19, ETFA, MRAP2, WDFY2, STAT4, ASPH, PDLIM7, WASF1, GPR153, VTCN1, COL18A1, HSD11B2, DBN1, ETS2, PPCDC,
MBL2, TNNI1, TEAD4, HMGB1, C2CD2, CD300LF, CPT2, CDK18, HERPUD1, CHST12, RAB11FIP3, LRP11, CXADR, NAP1L1, HSD17B4, ETS1, ADCY9, DHFR, ENTPD2, CAVIN3, RAF1, FYTTD1, GPC1, WFDC1, VGLL4,
TMEM119, BRSK1, VPS13D, SGK1, ARL11, LPIN1, CCDC136, UBE2QL1, GREB1, GADD45A, MYOM3, SLC6A6, PDK3, STAT2, TECPR1, EPB41L1, FAM167B, CHPF, NAV3, FBXO7, NCF1, GHDC, LRP3, FRZB, RPP25,
PRR5, EPHB2, ABCA3, HEATR5B, RASGRP3, SUMF1, OSTM1, MACF1, GDF5, GLI3, COL1A1, TEK, PPP1R12C, EI24, SMAD9, TIE1, MMP14, PLEKHG4, SLC67A2, COL20A1, APLNR, SPHKAP, PADI3, CD59, BEAN1,
DDR1, PACS2, YPEL2, THBD, TMEM268, LZTS1, FBXL22, G6PD, CTSH, FSCN1, IGFBP4, TRIM21, PSME1, PIEZO2, LYVE1, ATG2A, SLC43A2, FKBP3, SH3BP2, ATP8B3, SETD1B, CNTN1, JUND, GPD1, BSN,
HELB, SLC51A, COL6A2, ITSN2, BAG4, CNOT12, TNS3, GLIS1, SMPX, CYGB, CILP2, GVINP1, SARS2, HK3, CD33, CALCRL, ENTPD5, EPHB3, COL6A4P1, RUNX3, TMLHE, SLC17A3, FN1, GDF7, SDHA,
TAB2, ALDH3B1, ARID4A, ARMCX2, SPTSSB, IDH1, SACK1B, SORCS2, OXSM, CYP46A1, SPHK2, DENND2A, TCTA, RAMP1, MDGA2, PLVAP, LRP6, CKAP4, MCOLN1, SLC16A2, GULP1, BAG2, COL6A1, PCTP, GALK1,
CCDC160, NXPH3, LIN54, STOML1, PI15, CD300A, AOX2P, PMPCB, UEVLD, RETSAT, CPEB3, SOD3, CARNS1, MED21, HAS2, CD68, FABP6, ANGPT1, CCDC8, PDLIM3, RBFOX1, TGFB1I1, TWIST2, SLC1A4, ACTA1,
RIT1, ZMIZ1, MPHOSPH8, GAN, PTPN7, AKR1C3, EMCN, PTPRO, PSMB8, C1RL, GDF11, ANKRD44, MMRN2, TM9SF1, CREG1, TSPAN15, TMEM181, RTN4R, CORO2B, TLR9, ACSS1, TTYH2, WNT10B, TEF, GLUD1,
SOD1, SIK3, HDGFL3, TXNRD2, SBK1, XK, PAIP2, GPR176, MAP6, ANKS1B, PPP1R13L, BRAP, SPTAN1, A3GALT2, KLHL33, COL1A2, TTC39A, OCRL, EML5, B4GALT5, MIOX, FAM20A, PPP3CB, PNPO, FDXR,
CASS4, FGD3, IMPDH2, BCL6, TRIP6, TSPAN11, NCS1, DYNC1H1, SLC12A7, GIMAP8, SHANK3, EPN1, ETFDH, NSMF, FMNL2, LARGE1, ETV5, DTX3L, MTMR1, ZFAT, PPID, PPP1CB, EFNB1, TUBB6, TPM2,
ITGB2, PDLIM4, TRAPPC9, POLR2A, PLPP2, LOXL1, VPS33A, RHOB, PPP4R3A, ACADVL, CSRP1, PYCR1, LST1, IL36R, PHF10, HOXD10, SCN2B, NFE2L1, EPB41L2, CIMAP1C, LRCH2, SH2D3C, GSAP, RBM38, ACSL1,
CTSA, RBBP8, SERPINH1, RPS8, TGM1, FBLIM1, MROH1, SULF1, EHD2, INPP4A, ATP6V0A1, MMADHC, TMEM70, NUDT7, SH3BP5, TSPAN5, CCDC137, GFM2, USP33, INSRR, GYS2, PDCL3, MTMR9, PHF5A, CYB5R1,
JAZF1, MEAF6, ELF4, UQCC1, COL3A1, PEX13, NADK, ARHGEF15, SLC6A12, USP46, NAXE, B2M, PRR7, NFAM1, ABCC1, KCTD17, CNTNAP1, MMP10, DDHD2, RABEPK, MRGPRF, CREBL2, TEAD3, RNF125, RGS19,
PTK2B, EPHA3, GTF3C2, ZC3H7B, JDP2, GIMAP4, LANCL1, DTX4, PITPNM2, HAGH, PAQR9, CACYBP, QSER1, G2E3, USP29, GIMAP5, TMEM255B, ITGAL, SELENOM, CYTH1, SIRT2, GCK, MAP4K2, ZRANB1, RNF4,
USP37, ITGB1BP1, SLC25A16, MYDGF, CFL2, AIFM2, CLCN7, ACTG2, DLX5, FOXP4, POLR2D, TCEAL6, CXCL9, MORC4, GRIA1, PTPRB, GFOD1, NKAPD1, CDS2, LCT, TLCD4, RUVBL1, CDK6, SLC66A2, MYL9,
UBP1, JCAD, TAFA5, DDX50, WDR7, PACSIN2, CLEC5A, EOGT, GPRC5A, COQ6, DYNLL1, FBXO2, SESN3, PKNOX1, OLFML3, RPL17, DLL1, HACL2, SNAI2, BBS4, CRAT, ANKRD13B, BCL9L, GRIA2, EVPL,
B4GALT1, PAQR8, TPT1, ACOX3, S1PR3, NABP1, GADD45G, SNRNP35, UNC5CL, SLC40A1, PRICKLE1, NELL1, COL12A1, FAM110B, TPM1, TYROBP, B4GALT3, RRAS2, CLIP2, XPNPEP2, CTPS2, VPS8, B3GALT1, GRB10, CIB1,
CIBAR1, ALDH1L2, LAT2, SRPX, MMP8, BLVRB, MSX1, TTC7B, AMDHD2, SBSN, PUS10, IGF1, STAT6, STOM, GRM3, ADAMTS4, UBXN8, SPP1, COX6C, B3GALT6, ADRB2, CITED4, RFX5, CPD, CD28,
DOC2A, ID1, MAP2, TEX264, VAV1, ADAMTS1, UNC93B1, GHITM, HADHB, EMC4, ABHD17C, TYK2, TMEM65, SERINC1, SEPHS1, ACVR2A, WDFY1, DYRK2, ADK, USP8, MRPS6, NPHS1, ADIPOR2, RAB3A, HEATR5A,
MAFB, CAPN7, EXOSC4, SNTG2, DEPTOR, CD200R1, MYADM, BPIFB6, TPP1, GPSM2, PCIF1, GLO1, KCNN4, EYA1, DHCR24, EID1, C2CD4B, CARD6, PROSER2, SPATA2, PTPRN, TAGLN, SDK2, VEGFB, EEIG1,
BABAM2, COL16A1, CYP1B1, TTC38, GBA1, TARS3, PDRG1, CDH7, OSTF1, SRSF6, ARL5C, ITGA3, MTSS1, MOCS2, GALNT6, CRYBA4, CUL4A, UCP2, CMTM7, CDC42EP4, OSBPL10, SDF4, SELPLG, CENPB, SIGLEC10,
KLHDC8A, ARNT, RAB6B, UBTF, SPRY2, HECTD2, EBI3, METTL6, HACD1, LCP2, EIF4A2, TP53INP1, SUB1, HSD3B2, NGFR, MFSD11, SLC22A17, LRFN4, LYPD6, SHISAL1, SLC7A4, GDPD5, RCAN3, CIT, EFHD1,
PGM1, PRIM1, MINDY1, PDPR, TTC17, ADGRG2, AQP8, CIART, ETV3, TC2N, SYK, SEC24D, FILIP1L, MYO1F, HECW2, TMUB2, CXCR4, MXRA8, SEC61A2, ACP3, LRRC32, HEXIM1, ST8SIA5, NUDT4, ADAM19,
NR2F6, CTSD, TOM1, CTNNBL1, CAVIN2, EPS8, SPATS2L, CHODL, TTLL12, MAP6D1, PSAT1, FJX1, DGKZ, PRR13, TP53INP2, FECH, RAB11FIP5, PSAP, CHN2, ACSF3, RCAN1, SDC1, KHDRBS1, CCND2, BAZ1B,
GRPEL1, DNPH1, NAV1, AK4, GNAI2, SLC37A2, MARCKSL1, CPPED1, SYT13, RNF13, COL13A1, SLC10A2, SLC35G1, PCYOX1L, IBA57, DPYSL3, PCDH7, DENND1C, VIPAS39, DDAH1, PEX14, KIAA1217, LCK, ADAMTS14, FGR,
ARHGEF11, C6orf47, MT1A, LAMB3, ZMPSTE24, SQSTM1, TRIM69, REEP2, UBE4B, SDHB, PRMT2, TMEM192, MNT, OSBP2, NUB1, KCTD14, SSB, CYBA, RPL10A, PTEN, SLC41A2, GSTT1, NPAS2, LILRB3, SLC15A3,
SCARF1, SYN2, SFRP1, TWF2, BLNK, ITGAM, PIKFYVE, FLNC, PDSS2, ERMP1, SLC6A2, B4GALT2, GSTM4, COL7A1, ABHD12, SPATA31F1, UTRN, TIAM2, LHX6, DMKN, ABCA7, CSF2RA, C1R, ALDH1A2, GBP5,
SLC18A1, FPGT, TCEA1, ACTA2, UBE2K, UNC79, C1QTNF6, MRPS23, VAMP7, SDR9C7, CYP27A1, INSIG2, TMEM88, GIMAP6, FERMT3, ZYX, ARHGDIB, FERMT2, SPATA6, LPAR1, ASGR2, ARRDC4, ANPEP, LTA4H
